# HS706T BONE

Organism: Homo sapiens
Source: Enrichr library Cancer Cell Line Encyclopedia
Set type: genes highly expressed in a cancer cell line relative to other lines
Resource: https://portals.broadinstitute.org/ccle/home

Genes (88):
- MARCHF1
- ABI3BP (ABI family member 3 binding protein)
- ADAM12 (ADAM metallopeptidase domain 12)
- ADAMTS2 (ADAM metallopeptidase with thrombospondin type 1 motif 2)
- ADGRL4 (adhesion G protein-coupled receptor L4)
- AMPH (amphiphysin)
- ATP10A (ATPase phospholipid transporting 10A (putative))
- C1QTNF9 (C1q and TNF related 9)
- C5orf46 (chromosome 5 open reading frame 46)
- CALHM5 (calcium homeostasis modulator family member 5)
- CARMN (cardiac mesoderm enhancer-associated non-coding RNA)
- CCN4 (cellular communication network factor 4)
- CCN6 (cellular communication network factor 6)
- CDH18 (cadherin 18)
- CDH8 (cadherin 8)
- CDR1 (cerebellar degeneration related 1)
- CHSY3 (chondroitin sulfate synthase 3)
- CMKLR2 (chemerin chemokine-like receptor 2)
- CNN1 (calponin 1)
- COL10A1 (collagen type X alpha 1 chain)
- COL11A1 (collagen type XI alpha 1 chain)
- CREB3L1 (cAMP responsive element binding protein 3 like 1)
- CTSK (cathepsin K)
- DCN (decorin)
- DNAH11 (dynein axonemal heavy chain 11)
- DNAJC9-AS1 (DNAJC9 and MRPS16 antisense RNA 1)
- ECM2 (extracellular matrix protein 2)
- FAP (fibroblast activation protein alpha)
- FLRT2 (fibronectin leucine rich transmembrane protein 2)
- FNDC1 (fibronectin type III domain containing 1)
- FOXS1 (forkhead box S1)
- GOPC (golgi associated PDZ and coiled-coil motif containing)
- HAPLN1 (hyaluronan and proteoglycan link protein 1)
- HSPB2 (heat shock protein family B (small) member 2)
- HTR2A (5-hydroxytryptamine receptor 2A)
- HTRA3 (HtrA serine peptidase 3)
- IBSP (integrin binding sialoprotein)
- IL21 (interleukin 21)
- IL22 (interleukin 22)
- IL26 (interleukin 26)
- IL36B (interleukin 36 beta)
- ITGA11 (integrin subunit alpha 11)
- KIRREL3 (kirre like nephrin family adhesion molecule 3)
- LGALS13 (galectin 13)
- LOC100505918 (uncharacterized LOC100505918)
- LOC100506895
- LOC100507330
- LOC100507632
- LOC145783
- MAGEC2 (MAGE family member C2)
- MAP10 (microtubule associated protein 10)
- MGAM (maltase-glucoamylase)
- MOGAT2 (monoacylglycerol O-acyltransferase 2)
- MROCKI (MARCKS cis regulating lncRNA promoter of cytokines and inflammation)
- MXRA8 (matrix remodeling associated 8)
- MYBPC3 (myosin binding protein C3)
- NXPH3 (neurexophilin 3)
- ODAPH (odontogenesis associated phosphoprotein)
- OLFML2B (olfactomedin like 2B)
- OOSP2 (oocyte secreted protein 2)
- OR5K1 (olfactory receptor family 5 subfamily K member 1)
- P4HA3 (prolyl 4-hydroxylase subunit alpha 3)
- PAPPA2 (pappalysin 2)
- PDGFRB (platelet derived growth factor receptor beta)
- PKD1L1-AS1 (PKD1L1 antisense RNA 1)
- PODNL1 (podocan like 1)
- POSTN (periostin)
- PTCHD4 (patched domain containing 4)
- RANBP3L (RAN binding protein 3 like)
- RIMS1 (regulating synaptic membrane exocytosis 1)
- RSPO3 (R-spondin 3)
- RTL3 (retrotransposon Gag like 3)
- S100G (S100 calcium binding protein G)
- SAMD15 (sterile alpha motif domain containing 15)
- SEMA7A (semaphorin 7A (JohnMiltonHagen blood group))
- SGCD (sarcoglycan delta)
- SPINK6 (serine peptidase inhibitor Kazal type 6)
- SPMAP2 (sperm microtubule associated protein 2)
- SSMEM1 (serine rich single-pass membrane protein 1)
- SULF1 (sulfatase 1)
- TAS2R7 (taste 2 receptor member 7)
- TBX15 (T-box transcription factor 15)
- TEK (TEK receptor tyrosine kinase)
- TNFSF9 (TNF superfamily member 9)
- UPP2 (uridine phosphorylase 2)
- VCAM1 (vascular cell adhesion molecule 1)
- VSTM4 (V-set and transmembrane domain containing 4)
- XK (X-linked Kx blood group antigen, Kell and VPS13A binding protein)
